Transcription factor: PRDM9 (PR/SET domain 9)
Species: Homo sapiens
Database: ChEA3 tissue library, lung
Content: genes co-expressed with the factor in samples of this tissue

Co-expressed genes (300):
TRAPPC3L, C12orf76, WHAMMP2, BET1, WHAMMP3, SBSPON, TPTEP1, RP11-15B24.5, ACSBG1, ANKRD18DP, SV2C, CCDC148, MTHFD2L, CCNYL2, RABGAP1L, TMC3, OR7E94P, OFCC1, RP11-726G1.1, TPH2, ZNF365, RGSL1, TEX9, DDX11L9, ABAT,
RPL23AP82, SEC14L5, GOLGA6L6, SULT1C5P, DDX11L10, RAB6C-AS1, RP11-56P9.10, RPL3L, GCSAML, LECT2, OPRM1, CYP2E1, ADH4, BEST3, HTN3, GNB5, CCDC171, ARHGEF9, TEX35, DRC8, KCNK6, CMC2, RP11-402K9.1, TECRL, SLC22A25,
WFDC11, RP11-574M7.1, ANKRD20A8P, DMAC2L, RP11-203I2.2, AMN1, SLC22A8, VN1R110P, OR11A1, AP002962.1, TMEM91, AP5S1, SH3TC2, ATP5F1AP10, FO538757.2, LY6G5C, CDC27P1, CCDC169, TBC1D29P, UTS2B, LINC00680, ANKRD26P1, IGFL4, NQO2, EPS15P1,
NXNL2, EPPIN, ACSM2A, SMIM5, KIAA2012, ZNF429, PATE4, RP11-74M13.4, NAPG, TTC34, DYNAP, AC125634.1, SLC5A12, ZAN, OR2L1P, PRORY, ORAI2, RP5-1063M23.3, TPD52L3, PTCRA, GRAP2, PARVB, TRAPPC2, AQP10, REDIC1,
RP11-460G11.2, AL023875.1, CFHR4, TMEM40, DUX4L17, RP11-578F21.9, ADARB2, NAT8B, OR4A14P, VN1R7P, GABRG3, DUX4L19, LINC02898, GFI1B, SCLT1, GATA1, ZC3H6, ANKRD20A3P, CYB5R4, DGKG, HELB, AC008072.1, AC105342.1, BCO2, RP11-17M15.2,
GOLGA6A, DNM1P46, POC1B, SSBP2, DELEC1, GPR55, GP9, SPDYC, PKD1L1, AC007906.1, CAPS2, CPN2, HHLA1, SYCP1, CHP2, FPGT-TNNI3K, RSU1, LOXHD1, SPAM1, PDZD9, CRYBB2P1, ANKRD20A19P, CFAP161, CPNE5, EFCAB3,
TTC7B, MTCO1P1, SHC4, MLH3, UBXN2A, RP11-749H20.3, HERC2P4, LDHAL6CP, CHMP1B2P, MED12L, ACRBP, PGBD2, RP11-526A4.1, TRPC2, RP11-646I6.3, CCT6A3P, HPSE, RP11-9J18.1, CYP46A1, RP1-76C18.1, SLC24A2, TPTE2P2, ANKRD30BP2, C4BPB, PCP2,
DNAH8, ABCC12, ABHD12B, WFDC10B, GADL1, CT476828.21, CT476828.5, METTL21EP, EFCAB6, NWD2, SLC22A2, ANKLE1, POTEC, ST3GAL3, CLEC1B, AC008565.1, TBC1D32, RP11-308D16.2, ARHGAP19-SLIT1, RP1L1, CARD19, EYS, RP3-370M22.8, RP11-1180F24.1, SUOX,
FOXD4L5, PPBPP2, LCT, ADI1, CETP, ZNF670-ZNF695, AK9, GALR1, CECR7, PLA2G12A, MROH7, RP11-484L7.2, RP1-274L7.4, TREML1, SNCA, DUX4L26, LIPC, DUX4L18, TUBA8, RP11-453N18.1, LPA, ERVFRD-1, DLGAP2, AP000705.8, RNF212B,
DAZL, FAM135B, DDX11L16, TCP10L3, KSR2, GLIPR1L2, MYLK3, NMNAT3, C12orf60, ALOX12, F2RL3, CFAP92, QTMAN, NIFKP3, AP003068.18, MFSD2B, ZNF571, RP5-1000K24.2, EMC3, NFE2, DYTN, MTRFR, GLYATL1, TRIM58, GP6,
AL023806.1, LCN15, ZC3H11D, CFAP69, RP11-47I22.4, SPP2, ABRAXAS1, MARCHF2, BANK1, LY6G6F, FBXO15, RDH16, RP11-536C10.3, HTN1, FAM90A13, MTFR1L, HTRA4, CCDC122, BEND2, TNNC2, CCDC30, RGS6, ERVW-1, KCNMB1, DENND2C,
DDX11L2, USH2A, PLEKHA8P1, XIRP2, L2HGDH, FAM47E, USP33, IGHV3OR16-12, A1BG, RAB37, RP11-249L12.1, XKRYP7, PEDS1, AC073333.1, SPX, ANKDD1B, GYG2P1, CYB5R5, RPS4XP5, MCF2L2, SLC14A2, KIF28P, LRTM3, GOLGA2P11, ANKRD55
